Organism: Homo sapiens
Source: Enrichr library Rummagene signatures
Set type: gene sets mined from supplementary tables of open-access papers
Resource: https://rummagene.com/

Labelled down (1798):
GRIP2, MRPL11, FDX1, ANKRD39, PIN1, EGFLAM, COA6, IL20RB, BCL7A, RBM20, PDE9A, ACAD9, PRMT7, NDUFAF1, DNAJC27, NDUFA9, BLOC1S1, RAB33A, SLC41A1, HJV, JTB, CD79B, CS, COA4, MRPL34,
IGBP1C, SYCE3, MACROH2A2, ACADM, ACSS1, DMAC2, NUDT2, NEBL, KIAA0319L, MRPL58, MCCC2, TOMM22, RAMP1, JPH2, RIC3, RASGRP2, BEX1, APOLD1, MGAT5B, TMEM54, KLHL34, CD38, VEGFA, ASB8, USP54,
TEF, RPP25L, HRAS, TMEM143, CD209, PGK1, TRPM4, CYCS, RNF43, PRMT1, DNAJA4, CGB8, PNPLA2, ERI3, AKR1B1, PSEN2, MRPL20, DPF3, COQ3, ELOC, COMMD7, ADGRG1, GRPEL1, EZR, COBL,
CCL2, MRPL36, SLC10A6, CD1D, EXOSC8, MXI1, NECAB2, POLR3K, SGCG, NQO2, PDSS2, SYNJ2BP, ECI2, SPOCK3, IRX3, CPN2, ABLIM3, TMEM177, TP53INP2, DIPK2B, KCNIP2, GCDH, SGCA, WDTC1, PLCD3,
VSIR, MAST2, TESC, XIRP1, EHHADH, DSC2, INO80C, PLIN5, FASTKD5, CFL2, DECR1, DNAJA3, MAIP1, IRX4, IRX2, TIMM10, ROBO4, GSR, NOL3, NAA10, PGAP4, TMEM14B, CLCN4, KLHL38, GRSF1,
FDX2, TARS3, TMOD1, TXNRD2, SYNGR1, CINP, HSPB3, CYYR1, OSBPL6, SLC16A1, CMPK2, PODXL, KCP, MRPL4, COQ2, GOT1, PEX11A, MSRB1, ETFRF1, FXN, CASQ2, ATP5IF1, FAM81A, METTL22, MTMR14,
P2RY2, COA3, FLYWCH2, VWA7, FPGT, ZSCAN5B, PICK1, BOLA3, F11R, DNAJC19, LARGE1, ACAA1, NDUFS8, PLD1, CRADD, RCC1L, LIN7B, POLR2F, MYOM3, BCKDK, TENT5B, RBKS, MARCHF3, CD164L2, WNK2,
NOS3, FLAD1, MAD2L1BP, GUCY2C, UQCC2, NT5C, SAT2, PPA2, CACNB2, SDSL, PTCD3, CSNK2B, PRSS55, SGTA, ZNRF1, GYS1, ACSM5, TIMM8B, PFKP, GATM, IDH3G, PLEKHB1, QPRT, KLHL30, YAE1,
FAM131C, SLC5A10, MOCS1, ECHDC2, KCNH2, APOM, AK4, CD36, MRS2, GPT2, CAT, AIF1L, AK1, EMC4, CLDND2, BLVRB, TMEM69, BCAN, MRPL48, SPACDR, ABHD11, RPL3L, LRRC39, TEK, THRA,
MGST3, LDHD, SYT7, PHYH, MRPS23, CLYBL, SIRT4, UQCRC2, DHPS, AARS2, EEPD1, PRPF40B, MPC1, NUDT16, RAB17, PKP2, NOAZFP, SUCLG2, PEF1, PER3, PIN4, NT5M, CPNE6, VDAC2, DOCK6,
PPFIA4, TXN2, HINT1, CDK18, MTHFS, USHBP1, GDE1, ASB4, ZSCAN18, TUFM, FGF16, AAMDC, LYRM9, MYL7, UNG, PLPP7, JMJD6, TOMM40L, KLHL41, NDUFB11, DHRS4L2, TEKT4, IGBP1, DRC4, RNF183,
SLC6A8, NDUFA1, TNFSF10, SMARCD3, TIMM50, ITGB6, NUBP1, NCEH1, CCDC181, MECR, UCP2, ALPK2, BLCAP, PHACTR3, MINDY4, ATP5PF, SNRPN, GALNT17, SUCLG1, MRPL38, EPN1, JPH1, PANK1, RASSF4, ADCK5,
KCNJ16, RHOD, HAGHL, LMOD2, KLHL31, OTOF, AK4P3, CDKN1C, HMCES, VIPR2, CRB1, PITPNM2, ZCWPW1, PEBP4, SPATA25, TLR9, NOX3, INKA2, GINS3, PARL, FASTKD4, HSD17B8, MYH14, HBA2, CEBPZOS,
MFRP, EMC6, MTUS2, LZTS3, MIPEP, NR3C2, AKAP1, FXR2, AOPEP, SHF, GCOM1, NARF, HDDC2, LGR6, ARAF, SBK3, MT1X, FGF12, GPCPD1, FDFT1, STRADA, SDHD, HIBADH, GNG7, SPAAR,
NDUFAB1, ABLIM1, PTGR3, TMC7, RNASE1, INPP5J, NDNF, CDK16, NDUFA11, TMEM186, SLC27A6, USP13, MTO1, UQCC5, SEMA6C, SLC25A23, ZSCAN5A, OGFOD2, TDRD12, QTGAL, ASB16, DVL1, MYO18B, HYKK, ACAD11,
TBC1D8, WARS2, RBPMS2, RASL10B, ALDOC, ZNF593, CAMK2A, PDLIM5, DGLUCY, SLC1A1, ARL6IP4, ANK3, ST6GALNAC2, PGAM2, CAV3, KREMEN1, MAPRE3, EGLN1, DTNBP1, ESD, KLHDC2, SCLY, RRAD, VXN, GATD3,
RETSAT, COX7A1, LPL, MLIP, TLL2, KIF1A, SESN1, TIMM17B, SDHAF1, NRAP, MCCC1, CFAP20, TMEM141, UBXN6, AQP7B, NMB, BOLA1, CD300LG, BUB1B-PAK6, ZNF629, ATP5ME, CHRNA1, CPT2, APOBEC2, LARP4B,
USF2, RILPL1, KAT5, WASHC3, STUB1, OCIAD2, SLC4A3, TRMT2B, ZNF219, DAXX, CIAPIN1, RBBP7, SSU72, TLN2, FOXRED1, PALM, TCEA3, PDE1C, TMEM161A, FAM162A, SYNGR2, MIX23, TRIM7, DHRS11, FLNC,
UBAC1, FAM221A, EFCAB7, SDHAF3, PPP1R1A, IFIT3, RBM24, FLT1, LMTK2, TBC1D31, G0S2, DONSON, ZMAT4, GDPGP1, PMPCA, NUBPL, CA8, KCNMB2, DELE1, NDUFAF6, RAB3D, PINK1, KRT27, EPB41L5, SNURF,
TRPT1, DHRS3, IMP3, NDUFAF5, VWC2, SCNN1B, SLC16A7, EFNA1, PNCK, SCN5A, TARS2, COX4I2, STRIP2, CNNM4, BSG, EFNA5, OPN4, PGP, SLC25A34, AFDN, RNF207, FRMPD1, XDH, CDH4, LDAF1,
CCNJL, TNNT1, GATB, PTPN3, RCL1, MAPT, MAP6D1, RAB20, MAP1LC3A, CHCHD10, CBR4, ANO7, EMX1, PHYHD1, MYOZ2, MGST2, USP2, NAXE, EPS8L3, RORC, CAMK2D, ESRRA, AUH, SDC4, MLF1,
ADA, NDUFS3, GLRX5, HINT2, TXNIP, EXOSC5, RPL12, GREB1L, GPX4, COQ5, MTERF1, STN1, F3, NAA11, ACSS3, PLK5, ACACB, NUDT7, GOLGA7B, ESRRG, HEY1, CRY2, FBRSL1, ISCA1, MRPS33,
ADSS1, CGB5, NUDT6, CST5, ISOC1, MIGA2, LYNX1, FA2H, PDPN, LHB, LRRC14B, ALPL, TNNC1, DECR2, MPST, PTDSS1, DOK5, DGCR6, PRDX5, RPL37A, SYN2, IRX5, COCH, MYPOP, NKX2-5,
PIP5K1B, COPS6, TMEM74B, TPMT, CLN3, LPCAT4, FMO2, UQCRQ, SMDT1, FAM241B, MRPL52, PRSS56, UBE3D, NPR1, ANTKMT, PLXDC1, PLEKHJ1, SHC2, ATP23, RAMP3, ZSCAN5C, AQP7P3, CDIP1, GLUL, ZBTB42,
MGARP, ATPAF2, LYNX1-SLURP2, HBD, MRPL22, ITGB1BP2, SLC2A12, CDH26, RNLS, POPDC2, AMPH, IGFBP6, NDUFS1, SLC12A7, SPAG7, MCF2L, NDUFV1, SH3GL2, GPC3, HMGCL, NR0B2, ALKBH7, GSTK1, HAND2, ZNF784,
MYL12B, EIF1, DPCD, NIM1K, RABL3, NMRK2, NACAD, BNIP3, LARS2, SPRYD4, ALDH6A1, HSF4, CRAT, CKB, GPI, LRSAM1, ZSCAN5DP, TEAD2, SPTBN4, GREB1, THEM4, CDC20, DHRS1, CPTP, PHKA2,
TTLL10, TIMM21, NFYC, LRRC4, GNPAT, WDR45, MYBPC3, WFS1, FHIP1A, DDT, BCKDHB, GRAMD1B, PACRG, SPATA20, CDKN3, ETFA, ADCK1, MRPS5, TMEM219, ASB14, HSPB2, PXMP2, SLC25A10, NDUFB4, NTAN1,
DSG2, PSMA1, BCL11A, VMA12, PRODH, OGDH, ITGA7, SLC6A11, NENF, PTPRM, DNAJC11, MRPL44, HSDL2, PPP1R13L, PLXNB3, CARS2, UBE3B, MRPL15, NUDT8, FDXR, PSMD4, CCNB1IP1, TUBG1, NDUFB1, THAP4,
WEE1, MRPS21, COL9A1, LGI3, ATP5MC2, ALDH1L1, VLDLR, GCAT, MB, HIGD1A, ECI1, TRAPPC5, HCN2, SNRPC, SMPX, SERPINA5, KLF15, XTBD1, SSBP1, DOK7, PSMG4, CHGB, EPAS1, GUCD1, FABP5,
FXYD1, PDSS1, EIF4EBP1, HSPA9, SCTR, CIPC, CHMP7, NLRX1, ZNF358, PLBD1, AIG1, TPI1, CACNA1C, NUDT14, SH3KBP1, FAM81B, PHACTR1, CCDC69, NOS2, PFKFB2, ALDH5A1, PPDPF, OSGIN1, FHOD3, NTAQ1,
TIMM23, ANAPC16, FSD2, PUF60, SIRT3, ACSS2, ARIH2, AANAT, CDKN2D, SLIRP, HSPB8, GMPR, CMSS1, NAPRT, SULT1C4, FRMD5, PIPOX, SNX22, ATP6V1E1, AMT, MAPKAPK3, DAPK2, ENO3, THSD4, POLR2I,
CREB3L3, MRPL33, SLC33A2, RTL8C, ENTPD6, TMEM38A, CSRP3, ANKRD2, CCDC85C, INPP5A, STX8, UBXN1, VAMP2, PROB1, JUP, RBM38, TMEM223, NFE2L1, GCSH, SRA1, ATP5MG, NEURL2, PIR, RBFA, QRSL1,
FAM47E-STBD1, FRMD3, FN3K, STARD7, SLC37A4, ZNF511, NMNAT2, EGLN3, TIMM17A, CLIC5, ZNHIT1, CDNF, RXRG, ABCG4, TRIM54, COL28A1, AIFM1, ME2, PPP5C, SLC2A4, HTR5A, NR1D1, PKD2L2, TIMM23B, CACNA1G,
GPIHBP1, POPDC3, CABLES2, SCAND1, ACOT11, TBX5, PPP1R3F, MRPS28, ATP8A2, LACTB2, PCMT1, LARGE2, COX5A, B3GNT8, IVNS1ABP, ACTRT3, WNT11, CMTM8, PIM3, OXLD1, MRPL24, DAP3, RD3L, CNDP2, A4GALT,
COX19, SORBS1, YBX3, HACD1, FAM78A, SCHIP1, NALF2, NDUFS7, IPO13, ST8SIA5, CYC1, PLA2G5, CA2, WBP2, QDPR, NDUFA6, HMGN3, GRTP1, TMEM88, PRSS22, ACTC1, MKNK2, ZNF274, MAP4K2, LRRC2,
EMG1, CHCHD1, CAMTA1, TMEM215, IDH2, PABPC4, MRPL41, CLEC1A, TMEM14C, SGSM1, MPC2, MYO18A, PPARGC1B, MLX, PSTK, PCGF1, ADGRV1, PDHX, ALDH4A1, NOP16, SLC6A16, PSTPIP2, HBA1, HAND1, LRRC49,
COMTD1, ACOT13, CLUH, IBA57, CASP6, ABCA12, EDNRB, TLE2, FHL2, NNT, COQ10A, SIAE, RTN4IP1, COXFA4, GPT, BCAR3, ATG4D, ANKRD23, RIMKLA, ACYP2, GABARAPL1, LCMT1, ARHGAP40, WSCD1, MFN2,
DHRS7, NHLRC1, SDHAF2, BEX2, PHKG2, MIMS1, CLTB, LRRC47, KCNT1, AQP3, MYADML2, MAPKAPK2, GRB14, UBE2D1, IMPA2, SPATA24, SRD5A3, TCP11L2, MYL6B, GSTO2, IAH1, SARS2, CDC34, TMEM150C, UBL7,
PELI3, ATP5F1E, CADPS, DYNLL2, ITPRIP, SETD6, RNF5, CHCHD7, CHCHD6, FAM222A, MGLL, ALDOA, ZNF541, PDIA2, TBC1D7, SNF8, MRPL54, ME3, BPNT1, HACL2, HDHD5, NIF3L1, MYPN, GNMT, MRPS18A,
GYG1, KCNQ1, SDHA, SMIM29, ZC2HC1C, NETO2, TKTL1, TEKT3, CKMT2, SHISA7, ADHFE1, IMP4, CASKIN2, TSPAN12, HADHA, PGBD5, ASB5, ACOX2, GFPT2, NOSTRIN, SLC26A9, NDOR1, PROM2, NDUFB9, DCAF11,
SYN1, SPACA9, TEKT1, D2HGDH, PSMB6, CIAO2B, MRPL23, ATP5MGL, RPS6KA2, L2HGDH, ART3, POLDIP2, GSTO1, CRHR2, DYRK1B, CEP85, MMACHC, MRPS15, PTS, PGPEP1L, SLC29A2, CD320, COQ4, FBXL15, GPRC5C,
STARD10, COX18, DUSP26, MRPL21, NIPSNAP2, RILP, ANXA11, PRXL2A, MMP27, FITM2, ELAPOR2, PFDN6, SURF2, SELENOO, YWHAE, PREP, LCN15, HYPK, USP4, AK3, CACNA2D3, POP5, GCNT2, PITRM1, SPTB,
PDHA1, TMEM134, SOX18, DLAT, KIRREL2, INCA1, CHN1, BRI3, OBSCN, PACSIN3, MRPL40, MTFR1L, GSTT2B, PPP1R7, TACC2, EPHX2, CMC1, SBK1, GRAMD4, ATP2A2, PDCD2L, TMEM182, NHERF2, AURKAIP1, GABARAPL2,
POLD2, FABP5P3, NFU1, MRPS11, PSMA6, BMP7, ECH1, DUSP28, TAF10, PARVB, ROGDI, BZW2, MRPL32, DAB1, ZNF32, TDRD1, STARD3, NDUFB10, TIMMDC1, PERM1, ST3GAL3, SLC25A26, ARHGEF15, RRAGD, UXT,
MMEL1, NDUFB8, PFDN5, AQP7, CARNS1, MRPS16, COL20A1, COX14, LMO1, PRDX6, DLD, BAG3, PERP, PRKAG1, PPP2R3A, SIRT2, OXSM, FYB2, GTF3C5, ART1, FAM107A, FER1L6, MYO16, YBEY, LSMEM2,
NMUR1, ECHS1, IPPK, BCAM, SLC25A20, STYXL1, PTRH1, TANGO2, GFM2, NSG1, CLSTN2, MDH2, CIB2, MYOM2, CGB3, PHB2, MYH6, SLC25A12, TRIML2, MROH7, FAM229B, MIB2, ISCA2, PPP1R1C, CGB2,
DMTN, COX7A2L, SPG7, GFM1, HADH, ENPP5, TMEM147, STXBP6, PCYT2, SFXN4, NEURL1, HLF, TLCD5, S1PR1, RFLNB, RMDN1, LIAS, H2AJ, TMEM14EP, CLDN10, GOT2, SLC25A30, HAX1, KHDC1L, PDZD2,
HP, FH, COQ9, DHRS4L1, FAM131A, DES, ECT2L, NDUFS4, SLC10A4, CKM, CUL4A, SPOCK2, ANK1, ICAM2, ACOT1, IDH3B, TIMP4, CUL5, NDUFA13, TMEM203, SQSTM1, WDR77, HSPBP1, CPT1B, MRPS2,
FOXO4, FASTK, RCCD1, PITHD1, PM20D1, UNC5A, TMEM222, TMLHE, ATP2B3, TCF15, RET, CARS1, BDH1, TOR4A, BCL7B, RAB26, TOMM40, RAP1GAP2, DCXR, RNASEH1, ADRA2B, TOM1L2, MSRB2, TSPAN8, COX17,
ISM1, HARS2, GRIN2C, DYNLRB2, MRPS7, PAIP2B, GDAP1L1, NSMCE1, MDH1, GAPDH, GPER1, HIF3A, PFKM, TXNL4A, CLPP, TAFA5, ABCF3, YDJC, TSR3, KLHDC9, GADD45GIP1, VDAC1, MRPL37, PTER, CARD10,
NDUFAF3, PEBP1, NDUFV2, CX3CL1, HOMER2, MAP7D1, RTL8B, MBD3, ACP6, ATP5F1C, SLC30A2, ACSL1, SRARP, FBXO15, PRDX3, CYB561, OPA3, PARK7, GRIN2A, KBTBD13, PCBD1, TUBA4A, RNASEH2C, EIF1B, STK11,
NDUFV3, PAQR5, STAU2, UNC13D, ERBB4, AMIGO1, MRPS25, CHCHD2, PHPT1, HIGD1B, URGCP, GHRL, NDUFA8, PDK3, PLA2G2F, CORO6, NDUFA2, TRMU, DDO, ECHDC3, GLRB, PYGM, BEX4, MYLK4, ACAA2,
ACER2, DNAJC4, COX6B1, NDUFA5, TRIM63, HPR, TMEM205, IGFALS, DNPEP, APOOL, PLEKHH1, ADAMTSL5, DGCR6L, MRPS14, LRRC20, CERS4, KLHDC3, MRPS35, HDAC11, CLEC4G, HBB, SMS, PAQR9, POR, TMEM163,
SRPK3, METAP1D, ACSM3, NTPCR, PEX7, NME1, MYZAP, ETFB, SNU13, NDUFB2, PPP1R13B, PPIF, PKM, RAD21L1, THEM6, ITGB1BP1, NQO1, MIEF2, PCCB, HRH2, TRAP1, HMBS, RAPGEF3, RANGRF, TTYH2,
DMPK, PLAAT1, LAPTM4B, HIGD2B, OSBP2, MRPS18B, OAZ2, UBE2M, SLC35F1, CORIN, SPATA17, ZC3HC1, OTUB1, ABCB9, CSMD1, NIT2, MRPS31, GRHPR, PNMA3, CIART, RRAGB, APOD, VDAC3, PSMC3, NDUFS6,
NDUFB7, HAGH, SLC25A3, WNT3, NDRG2, FARS2, NFS1, ASB12, PHOSPHO1, LYRM1, ATP5F1EP2, EEF1A2, TST, ACTR3B, MRPL43, C1QBP, AMZ2, GAMT, RPL37AP8, MED9, COPS5, KCNJ8, CADM4, ELP1, GHITM,
UBL5, YJU2B, PDK2, UNC45B, CGB7, NDUFB5, HEBP2, MOAP1, ACAD8, HCCS, MRPS27, MRPL39, LSM7, EYA1, SPACA5, ACADSB, ALAS2, GABARAPL3, GALC, PHB1, NEDD4L, CALCOCO2, DMAC2L, RASIP1, UGT8,
SOD2, UROS, AJAP1, TIMM44, NKIRAS1, KIF19, UBE2QL1, CTF1, ABHD18, APOA1, SNTA1, GSTT2, KCND3, COX20, SULT4A1, SIRT5, COQ6, RAVER2, LRRC4B, NDRG4, QPCTL, CROT, HEMK2, ALAD, SLC25A4,
PTGES2, COMMD1, AVPR2, ASB15, KY, IMMT, WDR74, TUBA8, TRH, SURF1, FHIT, MALSU1, PTGDS, NDUFS2, OXCT1, LAD1, ABLIM2, DCAF8, FIS1, MCAT, BCHE, MZT2A, ZSWIM7, AS3MT, ETFDH,
NARS2, SLC16A11, FITM1, TPM1, POLR2M, DDTL, ATP5MJ, ACADS, PRRG3, ASB9, ADAM15, ASB2, FAM50B, IMMP2L, AIFM2, B4GAT1, PLAAT3, CASZ1, NKPD1, KGD4, ZBTB16, CDH22, LIMS2, EDARADD, SLC38A3,
COX6A2, PARM1, ATP4B, PTP4A3, IL22RA1, SACK1F, ATP5F1B, MRPS34, MRPS9, LAMTOR5, ECSIT, EGFL7, CHCHD3, HSPA12B, CAMK2B, MALRD1, RPS28, SYNPO2L, SLC19A2, ALS2CL, SCN2A, MYL3, GPAT3, MPP2, RIPK4,
PRDX2, ELOB, MYORG, FSIP1, ACAD10, FLACC1, SBK2, RIPOR3, DBNDD2, TMEM80, MTUS1, PANK4, NT5C1A, BCAS1, ATP5MC1, ISYNA1, MRRF, TMEM126A, ENGASE, DVL1P1, CCM2L, CYSTM1, PCCA, NUP37, PITPNM1,
CHPT1, UQCC1, PHKA1, LRRFIP2, APOO, FLOT1, PRPH, TMEM71, PSMC5, MRPS17, SAMM50, SUCLA2, CRIP2, LYSMD1, PPTC7, CDIPT, PRKAR1B, CPEB3, ART5, TUT1, DBP, RAPGEFL1, GBA2, PDHB, SPCS1,
DHRS4, MRPL45, PATJ, COX10, PPP1R14C, COX4I1, CBX7, HYAL1, ACO2, USP28, ASB10, BCAT2, IL11RA, CCDC127, TRMT9B, RPS2, SLC30A3, KIF1C, GABRB1, YBX1, NDUFA12, MRPS22, PFDN1, PLGRKT, CAND2,
GAL3ST3, MFF, SH2D3C, ACADVL, PTPA, FAM47E, RETREG1, TMEM14DP, NOL7, SERPINB6, SMYD2, FNDC5, KHDC1, TRAK1, SOD1, NDUFAF8, CRYL1, SYPL2, SDHB, FAM216A, TSPOAP1, ATP1A3, KCTD8, PET100, RAD23A,
NFIL3, SUPV3L1, RNF10, KCTD14, AFG3L2, RYR2, SMIM11, RGN, FABP4, GPD1L, SYT13, MRPL51, MCUR1, NDUFA10, MTCH2, NRTN, SH3RF2, MTCP1, POPDC1, ESRRB, MTX2, HSD17B10, FLII, MPI, CUEDC2,
RGCC, ARMH3, TMEM53, MYL12A, SULT1C3, MT2A, DCTN3, LRP4, PPM1K, NUDT13, HEXIM2, PKIG, IDH3A, DNAJB5, UBXN11, IFRD2, TBX3, LDB3, PLXNB1, PPP1R3B, ENDOG, NOTCH4, BCO2, S100A9, SNAPC5,
SLC2A5, KALRN, MRPS12, SMYD1, KLHL21, DTNA, CD82, PRKAG2, AGRP, UROD, SPACA5B, SRL, DIPK1C, TRUB2, MCRIP2, DISP1, CBR3, GPRC5B, RIBC1, SLC25A11, FECH, MRPL35, MAPK4, AIMP2, CPLX1,
STRADB, NRN1, MYH7B, SLC25A42, PTCD2, HADHB, TM7SF2, PAK6, CHCHD5, SLC20A2, LRRC36, BABAM2, UQCRC1, SDR39U1, ICAM4, SDR42E1, CCDC85A, MZT2B, COX7B, DIPK1B, INSYN1, DCAF6, OXA1L, HSPA1L, PPARA,
DSC1, COL11A2, HIGD2A, GSTM3, ACSL6, COQ8A, SPRYD7, AIP, TMED1, EXTL1, CGB1, STOML2, SLC25A18, DHRS7C, APRT, FUNDC1, RTL8A, PRKACA, FAF1, P2RX3, FBXO40, HPN, HSPB7, TATDN3, ADRB1,
RPAIN, PASK, PHKG1, WDR62, KAT7, PCBP2, ATP5F1A, ABTB2, RAB42, LAMTOR1, TMEM256, LBH, RNF208, DLST, SWSAP1, SEMA3G, ZNF366, MLST8, BCL2L13, LSM10, MRPL53, RBFOX1, UFSP2, ACTN2, MACROD1,
SLC27A1, ACOT2, MREG, SHISA4, CWC15, EIF2B3, CRYAB, PMPCB, DNAJC30, CA14, SH3BGR, CHCHD2P9, KNSTRN, UBE2B, ANAPC11, ALAS1, LONP1, MRPL46, RCOR2, MYOM1, DEFB1, IMMP1L, HCN4

Gene set: PMC9464399-12872 2022 2841 MOESM3 ESM.xlsx-all Genes-28 D Vs Sham Down
Study: PMC9464399
